GO term: site of double-strand break
Species: Candida parapsilosis CDC317
Database: Gene Ontology annotations
Description: A region of a chromosome at which a DNA double-strand break has occurred. DNA damage signaling and repair proteins accumulate at the lesion to respond to the damage and repair the DNA to form a continuous DNA helix.
Identifier: GO:0035861
Synonyms: site of DSB
Parent terms: is a site of DNA damage
Aspect: cellular component
Evidence codes: IEA electronic annotation

Genes annotated directly: located in, IEA (25):
- CAS1 (ATP-dependent DNA helicase)
- CPAR2_107090 (uncharacterized protein)
- CPAR2_204230 (multifunctional nuclease)
- CPAR2_213440 (DNA helicase)
- CPAR2_213880 (uncharacterized protein)
- CPAR2_407680 (protein kinase activating protein)
- CPAR2_501470 (deoxycytidyl transferase)
- CPAR2_700330 (ATP-dependent 3'-5' DNA helicase)
- CPAR2_807480 (DNA topoisomerase 3)
- DDC1 (Ddc1p)
- DNA2 (bifunctional ATP-dependent DNA helicase/ssDNA endodeoxyribonuclease)
- ESA1 (NuA4 histone acetyltransferase complex catalytic subunit)
- ESC4 (Esc4p)
- MPH1 (3'-5' DNA helicase)
- MRE11 (MRX complex nuclease subunit)
- MSH3 (mismatch repair protein)
- POL1 (DNA-directed DNA polymerase alpha catalytic subunit)
- POL30 (proliferating cell nuclear antigen)
- RAD10 (Rad10p)
- RAD32 (DNA-directed DNA polymerase eta)
- RAD50 (MRX complex DNA-binding subunit)
- RAD51 (recombinase)
- RAD54 (DNA-dependent ATPase)
- RFA1 (replication factor A subunit protein)
- SPO11 (Spo11p)
